Disease: Barth syndrome
Species: Mus musculus
Database: Alliance of Genome Resources disease annotations
Description: A 3-methylglutaconic aciduria that is characterized by dilated cardiomyopathy with endocardial fibroelastosis, a predominantly proximal skeletal myopathy, growth retardation, neutropenia, and organic aciduria, particularly excess of 3-methylglutaconic acid and that has material basis in mutation in the tafazzin gene on chromosome Xq28.
Identifier: DOID:0050476
Synonyms: 3 methylglutaconicaciduria type 2; 3-methylglutaconic aciduria type 2; 3-Methylglutaconicaciduria Type II; 3-methylglutaconic aciduria type II; BTHS; cardioskeletal myopathy-neutropenia syndrome
Parent terms: is a 3-methylglutaconic aciduria; is a X-linked recessive disease; is a congenital heart disease; is a syndrome; is a lipid metabolism disorder; is a Multiple Abnormalities
Evidence codes: IEA electronic annotation; TAS traceable author statement

Associated genes (4):
- Mrs2 (MRS2 magnesium transporter): implicated via orthology, IEA based on MRS2 (Sce)
- Tafazzin (tafazzin, phospholipid-lysophospholipid transacylase): implicated, TAS (Tafazzin<em1Xfa>) PMID:34129362; TAS (Gt(ROSA)26Sor<tm37(H1/tetO-RNAi:Tafazzin)Arte>) PMID:21068380; TAS (Gt(ROSA)26Sor<tm37(H1/tetO-RNAi:Tafazzin)Arte>) PMID:21091282 | implicated via orthology, IEA based on TAFAZZIN (Hsa), TAZ1 (Sce), Taz (Dme), tafazzin (Dre)
- Fkbp1a (FK506 binding protein 1a): implicated, TAS (Fkbp1a<tm1Zuk>) PMID:9461216
- Mest (mesoderm specific transcript): implicated, TAS (Mest<tm1Masu>) PMID:12242721
